Organism: Homo sapiens
Source: Harmonizome dataset COMPARTMENTS Curated Protein Localization Evidence Scores
Set type: cellular component
Association: protein-cellular component associations by integrating evidence from manual literature curation
Measurement: association by literature curation

Genes (44):
SLC7A9 B4GALT1 AQP1 SLC3A1 CUBN SLC26A6 CA4 SLC34A1 SLC34A2 SLC22A5 SLC17A3 PDZK1 SLC26A4 PEX19 ITLN1 ATP6V0A4 SLC9A3 SLC22A12 SHANK2 GNA12 GNA13 SLC5A6 PTH1R HSP90AB1 CLTRN
SLC5A1 FOLR1 SLC6A18 SLC6A19 SLC26A3 SLC46A1 MTTP PLD2 LRP2 SLC6A14 KCNK1 DRD5 NHERF1 SLC27A4 NPC1L1 CYBRD1 ATP8B1 TRPM6 ATP7A

Gene set: brush border membrane
The portion of the plasma membrane surrounding the brush border. (Gene Ontology, GO_0031526)
